# ELK1 (ETS transcription factor ELK1)

Organism: Homo sapiens
Source: ChEA3 tissue library, ovary
Content: genes co-expressed with the factor in samples of this tissue

Co-expressed genes (300):
ST3GAL4, PRKAR2B, DHCR24, ZFAND5, TAB3, KLHL4, TCAF1, DPYSL3, FKBP5, ALDH3A2, CUL4B, SLC47A1, APPL2, ATP1A1, NR5A2, SMARCA1, GREB1, OCRL, PTGS2, SLC46A3, PRKX, HSD11B1, ACSL4, AC013461.1, RTL9,
SLC6A6, PORCN, SPHKAP, NT5C1A, CMAS, UGP2, RP11-1113L8.2, TMEM229A, ECE1, HS2ST1, IL6ST, MGARP, GASK1B, TNFSF11, CTB-50E14.5, ELOVL5, INHA, RPL17P46, RP11-815D16.1, CCDC69, STAR, UBA1, HPCAL4, HSD3B2, MCL1,
KIF13B, PEG3, PXYLP1, MAP3K5, GLDN, RHOU, DCAF12L2, ZEB2, USP13, TMEM200A, ZNF189, PLP1, MBOAT4, LCN9, CITED1, FLRT2, NOBOX, CHST3, SCARB1, CCKBR, GREB1L, THBS4, ITPR1, MFSD6, CPM,
C3orf36, CD99, GATA4, RP5-1055C14.6, TMEM164, MORF4L2, TECRL, PPP1R15B, NPTX2, HSD3BP1, TMX4, CYP11A1, SEMA3A, PLA2G4A, SRPX, C2CD2, FHOD3, NUDT16, ALAD, RAB11FIP3, FOS, RP11-12D5.2, GATA6, PWWP3B, NPY2R,
RDX, SCD, ARHGAP20, CYP51A1P2, CSGALNACT1, VCF1, ZNF275, PHF10, WIPF3, TFE3, PTGES, WASF1, SORBS2, RP11-364B14.3, BNIP3L, AMOTL1, RP11-155G14.5, PKP2, TMEM229B, HSPG2, AQP2, RAB20, PRRG1, RGL1, ME2,
SLCO2A1, MRO, SFRP5, ADAMTS9, JCAD, GAPDHP74, NREP, FNDC4, PCNX1, RP11-809N8.5, TOX2, AADAC, HDC, TGM4, SCML2P2, CYP51A1, GPC6, PRKCH, SIMC1, JUN, WI2-1896O14.1, ADORA2BP1, HIF1A, GSTA4, TMEM150C,
UBE2FP1, ENTPD6, RUNX2, RAPGEF4, PROK1, HMGCR, FOSB, NDFIP1, GNS, TMEM37, MSMO1, FDX1, DUSP5P1, MMD, ESYT2, CSDC2, LINGO2, NEK7, CYP2AB1P, TCAF2P1, ELAPOR2, RHBDD2, ACSS3, CST2, FGFBP2,
ACP3, NTS, CITED2, EGR1, PCSK6, RP11-446H18.1, SERINC3, WDR44, KIAA1958, SMIM3, AOC3, SAMHD1, SUN2, CDC14B, FLNB, TBL1X, RP11-3B12.4, CHST7, ACAN, FLVCR2, FOXO1, RP1-229K20.5, PTPRN, MTCO1P39, RP11-217F16.1,
AC110754.3, LRAT, MYO1B, NOMO1, PCGF5, SYN1, OSMR, AMMECR1, BMP3, SOCS5, NKAIN1, MOCOS, ITPRID2, SDK1, RNF14, GPC1, MRAP, PPM1L, SETDB2, MEIS3P2, FUT4, C1orf141, STOM, POT1, SSX2IP,
ADPRH, CYP19A1, GRAMD1B, LRRC8A, PANX1, CELA2B, PRKCA, KCTD3, HSD17B1, MERTK, BBS12, PAK2, SERPINE2, DUSP6, LPL, GRB14, MTMR2, WNK3, NSG1, RHOB, SMC6, PAM, PTCD2P2, TMEM97, NR5A1,
TRPC3, DCAF8L2, ARHGAP6, ARL6IP1, KL, CCBE1, NECAB2, KLF6, UBR3, HMGCS1, HSPB3, PTP4A1, NPR3, GARIN4, IRAK3, LDLR, PTPRG, RHOBTB1, ANKRD22, NPY5R, ENAH, ANO6, EGR4, RASD1, MAP1LC3B,
CRISPLD2, DUSP1, MTATP6P11, SCDP1, RTL6, NR4A1, RP11-266L9.6, ARL5AP3, LRRC8C, PLEKHH1, ARHGAP42, C11orf96, TIMP1, RP11-764I5.1, CCDC6, HUWE1, PACS1, ADAMTS1, AVPI1, KCTD8, JADE1, TBC1D9B, NACAD, FOXL2, RP1-206D15.5
